# negative regulation of peptide hormone secretion

Organism: Rattus norvegicus
Source: Gene Ontology annotations
Aspect: biological process
Evidence codes: ISO sequence orthology

Any process that decreases the rate, frequency, or extent of the regulated release of a peptide hormone from secretory granules.

Genes annotated directly (1):
- Pparg (peroxisome proliferator-activated receptor gamma): involved in, ISO

Further genes annotated to more specific terms (76):
Ptpn11 Ccn3 Rptor Lep Crhr2 Kcnq1 Npy Pim3 Inhbb Pde4c Npff Gnao1 Adra2a Sirt1 Ucp2 Uts2 Pde1c Abcc8 Kcnj11 Srrm3 Klf7 Jagn1 Crh Prkn Rest
Bmp8a Crhbp Srebf1 Sstr3 Sytl4 Nos1 Anxa5 Nucb2 Nmu Map4k4 Psmd9 Kcnb1 Nmur1 Vsnl1 Eny2 Ptger3 Gnaz Ghsr Sstr1 Sstr2 Epha5 Chga Irs1 Pde8b Ffar4
Midn Drd2 Oxct2a Pde3b Stxbp5l Tbc1d1 Fam3d Ndufaf2 Fkbp1b Sirt4 Foxo1 Pfkl Kalrn Mtnr1b Hadh Madd Acvr1c Hdac1 Cartpt Gal Hmgcr Mtnr1a Ppp3ca Mup4l1 Ptpmt1
Ghrl

Identifier: GO:0090278
Parent terms: is a negative regulation of peptide secretion; is a negative regulation of hormone secretion; is a regulation of peptide hormone secretion
Regulates: negatively regulates peptide hormone secretion
Child terms with annotated genes: negative regulation of insulin secretion (61); negative regulation of corticotropin secretion (1); negative regulation of growth hormone secretion (7); negative regulation of glucagon secretion (5); negative regulation of somatostatin secretion (4); negative regulation of prolactin secretion (1)
